Disease: retinitis pigmentosa 12
Species: Danio rerio
Database: Alliance of Genome Resources disease annotations
Description: A retinitis pigmentosa that has material basis in mutation in the CRB1 gene on chromosome 1q31.3.
Identifier: DOID:0110358
Synonyms: retinitis pigmentosa with or without paraarteriolar preservation of retinal pigment epithelium; RP12; RP WITH OR WITHOUT PPRPE; RP WITH OR WITHOUT PRESERVED PARAARTERIOLE RETINAL PIGMENT EPITHELIUM
Parent terms: is a autosomal recessive disease; is a retinitis pigmentosa
Evidence codes: IEA electronic annotation

Associated genes (3):
- crb1 (crumbs cell polarity complex component 1): implicated via orthology, IEA based on CRB1 (Hsa), Crb1 (Mmu), crb (Dme)
- crb2b (crumbs cell polarity complex component 2b): implicated via orthology, IEA based on crb (Dme)
- crb2a (crumbs cell polarity complex component 2a): implicated via orthology, IEA based on crb (Dme)
